ZNF37A (zinc finger protein 37A)
Homo sapiens, TransmiR v3, ChIP-seq

Level 1: binding at a predicted promoter (1):
hsa-mir-12136

Level 2: binding at a promoter supported by high-throughput data (1):
- hsa-mir-4424
